Gene list: TFAP4::FLI1
Species: Homo sapiens
Database: Harmonizome dataset JASPAR Predicted Human Transcription Factor Targets 2025
Link: https://jaspar.elixir.no/matrix/MA1967.2
Set type: transcription factor
Association: target gene-transcription factor associations predicted using known transcription factor binding site motifs
Measurement: association by computational motif search

Genes (2500):
H4C15, KRTAP4-4, KRTAP4-12, H3C7, KRTAP4-6, KRTAP4-3, KRTAP4-2, KRTAP4-5, KRTAP4-11, KRTAP5-7, KRTAP5-2, CERS1, GLS2, LINC02893, KRTAP2-2, TMEM52, TENM2, KRTAP4-1, KRTAP4-8, KRTAP2-3, SLC9A7, ARFRP1, TRIM6-TRIM34, NOTCH4, LRP8,
TTC13, RORA, ZC3H4, KRTAP1-5, KRTAP1-3, OLFM3, KRTAP1-1, FILIP1, NCAPG, LONP1, H2BC4, TACR1, EXOSC4, IGFBPL1, EEF1D, CCDC69, LRIG3, MPG, PRPH2, GDNF, ANKRD44, CLIC4, EIF4G3, CD164L2, FAM25G,
NECTIN4, ARV1, HCRT, PAH, TSPY10, SAE1, CRLF2, LINC02762, NUP50, HHEX, SIGLEC11, SPTLC2, KRTAP11-1, POLR1D, PLCXD1, STK24, CAPN10, ADAMTS8, MRPL30, CHST1, LCE3A, TTLL10, SHOX, MRPS23, TFAP4,
CCDC27, KCNIP3, PEDS1, TVP23C-CDRT4, GALP, ERLN, PRDX5, KIAA2013, VDR, AGPAT2, KRTAP5-4, ADCY4, VTCN1, KRT31, CRYZ, TCERG1L, SLC39A13-AS1, GSK3B, H2AC11, SEC14L3, MRPL41, BFSP2, GBGT1, EOGT, PPAN-P2RY11,
KRT16, SLC25A34, NAP1L2, AZIN2, ALG1L2, SRMS, CAMK2N2, KIAA0408, DCTN5, PALB2, CABP4, ARL11, ASTN2, THSD7A, FBXL17, PIGM, FAM236C, DNAJC5G, COLEC12, MMACHC, ACD, CNRIP1, ACP2, LHFPL3, FLVCR2,
SIGLEC8, F8A3, ZMAT3, KRT4, HERC4, CPA6, USP51, SPPL2A, NPPC, SNX13, TMIGD2, MCFD2, KRTAP10-11, CD7, CCDC28B, SLC33A2, TPSG1, TBC1D3I, CST2, NRG3, UBL4A, IRF9, CHRNA3, HNRNPCL4, AGXT,
GLG1, SPDYE10, NLGN1, CCDC112, ADAMTS2, CCDC166, PRH1, PLXND1, ARPIN-AP3S2, SLC18A3, SSUH2, CCDC85A, PGAP1, MMAB, GPR155, CIROP, NANOS3, METAP2, GFY, PTH2, DNAJC1, CDC27, ACVR1, UPP2, SRPX,
RPL15, TYW3, MTMR9, COLEC11, STRC, VCP, SUPT20HL2, TACR3, LEPROT, ARTN, POLK, MAGEH1, PROC, ELOA2, CLSPN, HSPA12A, DLGAP3, RNF186, ACYP1, ELOF1, MMP28, DNAAF3, KLHL20, PIK3R3, NDUFC1,
TIRAP, LENG8, CMTM1, NID1, CNKSR3, ANAPC2, KIF1C, REEP2, EIF3D, DHX58, ITGA5, ZNF260, RBM48, ZWINT, FA2H, RNASE7, SULF2, ROCK1, NECAB3, ZBP1, KAZN, SHISA7, TEPSIN, DOC2B, CCDC163,
TMEFF2, SRSF4, BLM, DGCR6L, SLC16A2, PJA2, ANAPC10, FOXB1, UQCC2, RMI1, THBS1, CADPS, PTGER1, SLC4A11, C1QTNF5, UXT, NPDC1, HOOK3, SERPINA9, OPN4, NMI, KCNG4, EIF2B4, KRTAP1-4, MGAT5B,
PRSS58, COL22A1, GNAQ, CCKBR, BARHL2, ZNF574, ADGRG1, RBM26, DLX2, ARHGAP22, S100A2, MYO1E, TRAPPC10, JAKMIP2, CPHXL, KLHL1, DUT-AS1, BACE2, RYK, VSNL1, GAS6, OBSL1, RETSAT, SBNO1, SLC30A3,
GATA3, RIPK2, SPINK9, DPF3, CDKN2B, BNIP2, KDELR2, KIF19, KTI12, FAM20C, SLC24A5, TTC29, PPP1R3B, RNF32, MC3R, REP15, MMP1, PRXL2B, ZNF558, MBD3L1, KCNK9, CCZ1B, MED4, RNF44, GINS1,
DEF8, GALNT18, P2RY8, SH3BGRL, KRT34, SPATA17, BAG6, NXNL1, DMAP1, AGPS, ANKRD10, CRIPTO3, MMGT1, UBE2K, ANKRD37, HSPA14, MSANTD7, SSTR4, NPY2R, TNFRSF18, MMRN2, ATP2B4, VAMP4, ABHD12, UCP2,
GCM2, IFRD2, ZNF83, PLBD1, GOLPH3, EMC7, PGBD4, ALPK1, ADPGK, FREM3, PPBP, CIMAP1D, MUC5AC, LAPTM4A, ROBO4, DYM, FTSJ3, KLHL2, ERVFRD-1, VARS1, NRAS, KRTAP5-3, SLC71A1, MRPS34, PTH1R,
H2BC18, SDC3, RNF182, FBXO32, BLVRA, SCN1B, LRP11, PERM1, SRD5A1, NSUN2, MPZ, PDHX, CHD6, SPOCK2, CYP2W1, PRLH, IPO4, GALK1, B4GALT4, GPRIN1, CSNK2A2, ZFP41, JAG2, ANKHD1-EIF4EBP3, ZNF709,
KRT32, DCAF12L2, LNPK, TRIM67, RPS17, CGB1, BOLA2B, SCT, PEDS1-UBE2V1, USP4, GHDC, NAAA, SLC22A23, BCKDHA, MANBA, OMP, EDEM2, ST8SIA6, OPN1MW3, LRP5, ANKRD34B, ELAPOR2, EIF4EBP3, LRR1, RPS29,
NOL12, NR4A3, OTUD1, MYO7A, WARS2, PRR20E, POLD1, SCYGR3, CDYL2, PAEP, MOCS2, UCN2, GTPBP2, MAD2L1BP, CHRND, SENP1, TMEM120B, SIGIRR, TMED8, DROSHA, CNOT4, LIMK2, KBTBD12, KCNK17, F5,
SYTL4, TIMM10, PPM1F, CACUL1, HSFX1, EOLA2, MAMDC2, RNF14, MARK2, AK8, REPS1, H3C13, PIGF, DCAF16, PBXIP1, ZDHHC14, PDSS1, NUDCD1, SLC26A6, RNF38, ADGRA1, GC, YRDC, EIF3G, SMIM43,
L1TD1, ARHGAP30, SPAG8, RPL30, HTR2C, CPNE1, ANKRD35, TMEM82, TSPAN16, GPR87, NFATC2, SDF4, RELA, CSNK2A3, SRRD, HPS4, POLGARF, MEGF10, CDK3, GTF2IRD2B, BCDIN3D, ANXA2R, ADRA1A, TAF11L7, TMED7-TICAM2,
ADGRG5, NRG4, TMEM266, FYCO1, CAMK2A, LSR, CCN2, ACER1, CALY, OPLAH, STAT5B, CSTF2T, DNAH7, LMTK2, UBE2Q1, TMEM182, SLC67A2, CYP4A11, TMEM221, AZGP1, POPDC1, KLHDC9, ETS2, TTC9, CUL4A,
LMBRD2, HUS1B, PKMYT1, MROH5, NAPRT, EBF1, H2AC19, COBL, ZIK1, TGDS, CYB5D2, CAMSAP3, SNX3, GMFB, LCE3D, LGALS7B, XPC, OR7G3, POLR1B, ECT2, ADAM29, NCOA1, SLCO5A1, NACAD, SLFN11,
CMTM4, ADAMTS1, SPNS1, XPNPEP2, B4GAT1, GALNT6, POU4F3, CDK4, NUTF2, ERG, SBF1, SMTN, ANKRD13A, CACNG5, NDUFA9, AKAP3, IVL, CILP, TTF2, LBHD1, AKR7A3, ISM1, RNASE11, GSN, INSM2,
PDE1A, GUCA1ANB-GUCA1A, MKRN2, VPS26C, MED23, ENPP3, H1-6, FHL2, PCNX2, NAA25, PCDHGA5, PCDH10, STON1-GTF2A1L, ADAMTS17, LRFN4, SLC22A12, PEMT, SETD2, CEP170B, KREMEN1, ZNF75D, ZNF449, NADK2, KYAT1, METAP1,
WNT7B, LGALS9C, CH25H, BTBD6, TLL2, SLC1A5, PRR22, RPS6KA2, RPL41, DOCK6, SNX17, ECI1, RCOR3, PKDREJ, LITAF, DEPDC1B, DOCK11, TSC22D2, STK4, GSC, NKD2, AKR1B10, ISL2, BIK, AVL9,
NEDD4, POLD4, ZNF232, HIBADH, DRICH1, KCNE4, ERG28, MYO1D, NFXL1, FTH1, FZD5, PSIP1, PRDM8, CYP2E1, SLC35D4, DCPS, LHX9, FOXF1, BOD1L1, MCTP1, PSME1, NUBP2, KIAA0232, CYFIP1, CHGA,
FSCN2, FXYD2, NKPD1, MAPRE3, GPR152, TBC1D3G, BRICD5, NAT9, SLC38A12, FLII, RAD54B, SFT2D3, ITGB7, CALML5, KRT84, ZZEF1, MAGEB6, THBD, RNASEH2A, KLC3, DHX34, GHSR, TMEM100, KLK1, RHOD,
ATP6V1C1, DBF4, SLC25A40, SCARF1, ACOXL, AURKAIP1, FLOT2, SLC38A1, NFE2L2, ADORA2B, FAXC, PRPF18, UBE2O, POU3F2, TPGS1, SACK1G, CYRIB, PKIB, CHRFAM7A, AKAP8L, LRIF1, ZNF609, BLK, KCP, ZNF142,
ANKRD55, MAN1A2, COX15, HEPACAM2, ACTN3, FBXO30, ZNF138, ZNF593OS, PKP2, SLC6A8, JAM2, FAM78B, DPPA5, GLT8D2, HCFC2, LYRM7, MXD3, CFAP73, MTA1, TUBG1, CHPF, ZC3H12B, RIOX2, SFSWAP, HOMER2,
ATAT1, DNER, LRRC1, IER3, EFNA5, TM6SF1, UBE2W, SLC25A30, NUDT9, GTPBP8, WFDC5, ZC4H2, CEACAM5, DUSP6, IL1RAPL2, ANKRD42, CCDC30, VMO1, LAPTM4B, ZNF670, PSG6, MUC5B, SEPSECS, TMEM38A, SMC3,
AMY1B, KRTAP5-11, GPHA2, IL13, GYPE, MSANTD1, CYP4B1, P2RX5, ATP6V0B, HDAC8, TMED4, COL18A1, SAMTOR, LCA5, TMEM179, ZNF385B, ALOXE3, TMEM123, ISG15, FAM177B, RAB12, SMIM29, TRMT112, TIMM23, CDCP1,
ZCCHC24, SNX19, LIF, CPZ, RPS19BP1, MAP4K2, TRMT44, SLC20A1, EPB41L4A, POU2AF1, CDAN1, ZNF17, NCOA3, DND1, RSAD2, TSPYL5, RAB5C, GMCL2, RINL, PNPLA7, LRRC47, SETD1B, MRGPRF, MAP2K3, DBH,
MNMIP1, CGB8, CGB3, IL31, FTHL17, RUBCNL, SUMO2, CTNS, SC5D, ZNF416, OGFOD3, MUCL3, DEFB124, RIOK3, RPS6KA3, RBM12B, GABRD, OR52P1, OCA2, ADRB1, LIN9, PLPPR4, FNDC10, SLTM, LRBA,
TM4SF1, TMEM14A, PMEPA1, LENG9, FAM178B, HEG1, CHORDC1, TM4SF20, PLA2G15, DNAL1, MYCBP2, F2RL2, DNAJC9, SCARF2, VWA5B1, KCNMB1, TUBA4B, CALCR, TLCD3A, SCGB1C2, RGL2, PSPC1, OR13J1, ITM2C, TRPM1,
SPICP3, LRRC26, IRF2, BCAS1, MYLK3, DHFR, ORC4, PTGER4, SP3, RPL32, PRR20G, RDH11, LIMA1, KRTAP17-1, CST4, KCNH3, MCOLN3, CAPNS1, ERGIC2, NUDT7, CREB3L3, SENP7, ARHGAP9, SLC38A3, ZCCHC2,
INHBA, ADO, LRRC7, GFRA4, PCP4L1, KLK6, IER5L, FBLIM1, PTPRN2, PTPRCAP, SEC14L2, COL24A1, NAT8, DNMT1, S1PR2, SMIM10L1, TAS2R14, DDRGK1, POF1B, DISP2, PXDNL, TMPRSS11F, PLEKHA5, THOC1, KRT33A,
PTPRE, HSPB7, SLC17A3, CCDC85B, SMIM9, HAVCR2, ITK, TYSND1, POLR2L, OTOP1, PXMP2, HTR2A, RAB31, SSBP2, ZNF367, FAM20A, TSPEAR, CARNMT1, QRFPR, FNBP1L, SETD4, CD93, SLC4A7, PAX7, MLLT3,
TRIM5, OR56A3, KCNMB3, HEXA, KLF16, UVRAG, GJD3, RCAN1, ARR3, CA7, ERN1, POTEB3, ARHGEF6, VAX2, LIN37, NBPF1, PLA2R1, EFCAB6, S100A9, ZNF329, TMPRSS7, FFAR3, CORIN, TSNARE1, SHISA8,
KRT2, APOB, FBN1, JAK2, TXNDC5, KDM6B, IRF2-DT, ZNF177, ATP13A1, AADAT, KRT74, COMTD1, MAGI3, ROGDI, RPS14, VASH2, COX7A1, CALM1, LGI2, ITPA, GPR162, RMND1, DCPH1, CD2AP, FBXO21,
EXOSC5, LGMN, MIS12, KCNE5, CNIH3, GLI4, N4BP2, LRRC14, RECQL4, GCC2, TTLL9, DUSP15, SP7, ZC2HC1A, ZNF45, HP1BP3, ZCWPW1, ZFYVE27, EXOC4, YDJC, WDR89, STXBP5, LILRA6, GNPDA1, USP30,
HERPUD1, SND1, RPL10L, PRDM6, DAAM2-AS1, HYPK, OR7G1, USP48, SERPINA2, PDE1C, YWHAQ, GPX1, SKA1, ECRG4, CENPVL2, EIF3H, ADGRF3, SLC30A1, VWA7, SYNPR, BCL6, MRM1, KRTAP16-1, EPOR, GPD1,
FMR1NB, ZCWPW2, EPB41L2, KDM8, EPHA5, GNAI2, RUSC2, DISC1, WASHC1, KLF9, TK1, AFMID, SPTBN5, DHH, GTF3C4, EIF2B5, PGPEP1, RDX, CALCOCO1, HCAR2, STAT2, MFAP1, ARL15, BEX2, MINDY3,
IP6K2, PIP4K2A, PADI1, BCAR1, LILRB5, PPP6C, CREB3L1, GEMIN6, SRSF7, PRRG1, ENO2, GDI2, NME1-NME2, RDH16, FABP12, FARP1, GIMAP1, GIMAP1-GIMAP5, NUP43, MYL3, ERCC4, WASHC5, RABGGTA, ARHGAP23, CBFA2T3,
SCYGR1, NTNG2, CACNA1A, ZNF621, LAMP5, B3GNT4, KCNK5, PIRT, PLCD1, KRT9, DSE, HECTD3, VSX1, U2AF2, PRR7, FOXP2, ZNF384, DNAH17, RGS2, H2BW1, SCGB1D1, GPCPD1, NINJ2, TECR, CORO2B,
MRPL9, CCDC186, TAF11L9, TAF11L10, RSPH3, SLC35E3, SORT1, CYP1A1, PROM2, LYN, KAT5, ZNF567, NCAM2, ACAA1, NABP1, TTC23L, RNF115, ATMIN, FSIP1, INAFM2, HCAR3, RSRC1, IMPACT, RFESD, UCN,
SCYGR6, PNLDC1, FAM124B, UBE2G2, ENY2, AQP2, EEF1G, OGG1, COLQ, CAMK1D, CCDC9B, ZNF154, DNAJB4, CCNE2, NPY, ZNF404, ZNF557, CXCL5, MT1G, FSTL3, ANGPTL8, COMP, FLNA, ZNF473, ACOT9,
JPT1, MRPS16, ESCO1, LDHD, DYDC1, KCTD11, SERINC4, KLRK1, PKIA, IL11RA, CDK5R2, FOXN1, CSAG2, USP5, CRYBG2, ASMTL, GPR37L1, CARD9, KBTBD3, PTP4A2, ALK, ICA1L, FN3K, NSG1, GALC,
SH2D3C, CLYBL, SMOX, CD48, TFCP2, DEFB123, CLEC11A, IFT70A, SGO1, MX2, SGSH, CD163L1, TMEM256, PLCD4, EFNB2, BTBD9, AEBP2, LNPEP, CARS1, XKR5, RGS8, ARMC9, TRIM2, KRTAP5-1, ZNF552,
NMUR1, MYO19, GSDMB, IMP4, VMA22, MFGE8, HDAC10, AP3S2, ATP6V0C, P2RY1, OR6C75, RNF187, SRSF2, LVRN, SIAH3, NDUFA1, RNF113A, SYTL1, LZTR1, DENND3, SERF2, ALLC, SLIT2, KRTAP12-2, MCTP2,
RNF166, EGFL7, CTU2, RPF1, ZFP82, FAHD2B, ZNF672, STARD8, HELLS, MRGPRD, RANBP9, AGGF1, POLR1H, DAZ3, DAZ1, CSTB, ATP5F1B, SLC38A5, CFAP119, VSIR, CHAF1A, ENTPD5, BBOF1, AKR1D1, WIPF2,
PDGFRL, MTNR1B, SYF2, APRT, EDA, INF2, SCUBE2, USF1, SPATA2, SLC16A11, PRMT6, ADAD2, UNC13D, TUBB6, STXBP2, SHCBP1L, TSPAN12, FGF17, INO80E, SNRPG, ATP6V1H, NTMT1, MEIG1, MED14, CEP19,
ACAP2, TMEM184B, FAM237A, DACT2, PIAS1, HSP90AA1, UBQLN3, MAP4K5, ANKRD53, CD8A, ABCA7, SDE2, TMCC1, OR51E1, PES1, UTP15, TMEM132C, TMEM184C, SSU72L6, BPIFA2, NOD1, NLRC5, CD180, HLF, OR51G2,
OLFML2B, LHX1, HLA-DQB2, NPRL2, FXYD6-FXYD2, CD6, APEX2, LRRC4, SUSD1, ITGA7, BLOC1S1, OBSCN, COL11A2, ZIC1, DSG1, RNF13, CEP164, TIMM50, ZFP14, CELF6, WT1, ANKRD36, IFNB1, BATF2, TMEM107,
WDR64, KRT80, SOX11, ATL2, NPY4R2, CDIP1, H2AB2, MKKS, MUC1, NKX3-2, HS3ST5, EMC4, GAS7, GJB2, GPR135, TXN2, TMX3, CCDC102B, NBDY, HCFC1, MIDEAS, DDHD1, ALOX12, ZKSCAN2, STRIP2,
DSC3, LZTFL1, RNASE13, GET1, GPKOW, SGO2, PPP1R17, PCDHA4, AOC1, BORA, MZT1, CCDC7, B3GNT8, LRRIQ4, NCBP2, NCBP2AS2, CDKN2A, USP2, MEGF6, HNRNPDL, VGLL2, AP5B1, PSMG1, UNC5A, TOLLIP,
ADORA3, KRTAP25-1, BEND2, NUDT3, WDR41, KCTD17, XIRP1, GRSF1, AP1S2, ABITRAM, KIAA1549, CFAP47, THOC3, PLEKHD1, NLGN4Y, CAPN5, DHFR2, TDRD7, PADI2, GLRA3, OR5I1, CASP8, MSH2, GSE1, LCE3E,
FUT6, SPATA9, APPL1, S100A8, TEX261, NDUFAF8, ESRRB, CYP3A43, CHDH, ARFGEF3, STX18, ITIH3, DEAF1, LSM14A, LMBR1, LIMS2, ULK4, CALU, OR1F1, BIVM-ERCC5, BIVM, POGLUT2, CLEC20A, FAM47E-STBD1, BRDT,
NPSR1, GGACT, FUCA2, CD109, CCDC82, JRKL, GJC3, LTB, TEDDM1, ZDHHC24, UBE2Z, CCDC85C, CNTN1, MYCBPAP, CPEB1, ATP11A, GRK1, INAVA, GLRA1, MAZ, NEK6, SLC5A3, POLR2K, KRT5, PCDHA6,
PANO1, PDZRN3, KIF11, IDE, GSX1, SLFN12, PPM1K, OGT, GAS2, FANCF, GID4, MAFK, SMIM44, DAZAP2, CAVIN3, ATL3, PAWR, ARHGAP17, TSPAN8, OR52A1, ST6GALNAC6, TP53RK, HOXD8, IFT70B, MTUS2,
ZNF492, ATP5PO, KPNB1, OTULIN, RBM20, AP5Z1, NAV1, NUDT5, DPYSL5, CEP295NL, ORMDL2, ZNF223, IL17RE, LSM3, ID1, DCUN1D4, GAREM1, CACNA1G, ZNF213, MINDY2, LNP1, CREB3L2, RPS6, CETN1, VNN1,
ZNF729, VAPA, VWC2, INPP5F, APOBEC4, ABCC3, MYH9, NAIP, NDRG4, DPP9, SLC49A3, PLAC8, AREG, PRSS57, KCNMA1, FANCL, PSG4, APOOL, REV3L, KDM7A, SLC26A8, IFFO1, NFKBIZ, ATP8B1, SCML2,
PIK3R1, ASF1B, RAPSN, SPDYE13, TTBK2, HIRIP3, SCML4, NAA20, CCL1, ANKRD65, HCN2, PTPDC1, TMEM65, CEP128, ZNF346, UIMC1, PHACTR1, HNF1A, NR1D2, HILPDA, EZHIP, NMUR2, PDHA2, SPHK1, LHCGR,
SMPDL3A, FABP6, COPG2, PRB2, KRT7, LRRC34, LCN10, FRAT2, CDRT15L2, ZNF70, RPUSD4, SIRAL1, DACH1, IL4I1, PPP4R3A, SNAI2, MYO6, TBX4, ZBED1, DHRSX, ASAH2, ARL2, KLF6, KRTAP27-1, ADAMTS5,
AQP3, LDHB, SERINC1, YBX2, POC1B-GALNT4, ZDHHC6, HAUS4, ZBTB18, TBC1D2B, RDH10, SH2D7, TRARG1, H2AC4, DEUP1, ENTHD1, ANXA3, ANXA5, AOC3, PPM1D, GTF2A1, NDST3, HSD3B1, GPR31, CIBAR2, CD300A,
NOXO1, IRS1, SEPTIN4, KCNAB3, SLC25A21, KRT17, HEXB, VSIG1, GTF3C2, CREB3L4, PLXNA3, LTBP3, NKG7, RGPD8, APIP, ZDHHC21, PRSS53, MT1E, FAM53A, PHLDA1, LMO7, ALKBH8, CCN4, HCAR1, SYNE1,
OR2AP1, SMIM10L2B, DDTL, CCDC122, ERVW-1, COMMD7, PAMR1, CRYBA2, TMEM131L, OCM2, CLN3, RIMBP2, RAB20, MIA3, RAET1G, SOX3, OSR2, PTPRJ, EPHA1, GLMP, RBM8A, CEP120, TTC9B, CTNND2, HEATR9,
PARP1, HASPIN, PTRH2, ZXDA, TSC22D4, ASB1, BICC1, GAD2, SULT1A2, TOR1AIP2, APOD, SLC35H1, MAPT, SLC47A2, LY6S-AS1, MINDY4, MGST3, NRL, FBXO33, SIRT7, TRPC4, PPIB, RUNX1T1, CCDC87, CCS,
LCN2, SLC25A29, HLA-DOA, INPP5E, VEZF1, PTTG1IP, LARP4, SERPINB8, DRD2, TRPM3, SLC6A15, ARL8A, EDRF1, CLCA2, MARK3, NOL4, CATSPERD, OR4F15, FXR2, ZSWIM4, PLA2G4D, BLVRB, SALL4, SYT5, ZNF354C,
CFAP157, HBP1, HEXD, ADCYAP1, STARD3, PABPN1L, KLF14, POGK, SFRP1, ZNF423, NUP62CL, TBC1D3, TBC1D3B, TMEM143, MEMO1, SORBS1, NFAT5, DNM1, PRKCA, LRRC37A3, NLRP2B, SSTR5, SLC22A2, EPAS1, DMBX1,
TIMM23B, DCTPP1, SPATA31E1, GPR25, NTN4, MYT1, ADPRHL1, PCIF1, GPR132, PDCD2, CDNF, CAMSAP2, PLA2G4F, SAXO2, EFL1, SSR1, RAB6D, HNRNPUL2, SMIM32, ERICH4, ANKS6, CRBN, STAC3, PPP2R3B, SIAH2,
WRAP53, CLCN1, ZNF503, NIPAL1, SGMS1, SCGB1A1, MTCL1, HBQ1, TMEM125, RGPD6, PLXNA1, SLC6A18, ASXL2, TSNAX, HTN3, PYDC1, KARS1, DDX53, ADCYAP1R1, PLPBP, CLSTN1, RSPH14, ARHGAP31, ANLN, TMPPE,
GLB1, TNPO1, SLC39A1, PBX2, FASTKD5, OVGP1, MRPS6, CPOX, RPRML, PLAAT5, ATAD5, RBX1, FASN, TRPV2, MPST, ELAVL2, GRIN2B, SLIT3, CDK17, CFAP20, MBD5, MEIS3, PELP1, HACD1, NSMCE4A,
TMEM41A, PMM1, RGPD5, NUP155, PSME4, TUBA1A, EIF3CL, GLRX3, PLA2G2A, TMEM147, GGTA1, HOXA7, OR11L1, EIF4EBP1, TIFA, USP14, MASTL, GABRA3, NUB1, STRN3, OLIG2, LMNB2, LHB, SLC35E1, GAK,
VPS9D1, PAIP1, SDHAF1, LMNB1, H1-3, DEFA1B, DEFA1, ZNF703, H2AJ, RNF141, THEM6, EIF3A, DGAT2, TET3, ZNF212, POTEG, MATN1, MFNG, VAV3, H2AC14, H2BC14, FBRS, CEBPG, PIMREG, ALOX12B,
CTRB1, CEP192, SKIL, DNAJC13, SSMEM1, TARBP2, PGGHG, UBL3, COMMD4, ZBTB11, PSMB8, RAB36, PRAM1, GUCA2B, SYNGR3, RFNG, NPPB, EPX, ZNF124, VWA8, PDZD7, WWC2, ECSCR, RAPGEFL1, MAPK11,
LYPD1, ZNF727, OPALIN, ANKHD1, MAGEL2, LRRC14B, IVNS1ABP, NUP62, OTOP3, OR4M2B, ANAPC5, RNF34, SNX4, NPIPA8, RAET1L, F8A1, F8A2, CFAP53, GRAP, CLDN19, SRGAP2, CCL21, PHGDH, YARS2, HLA-DRB3,
PDGFB, RPL10A, TUBGCP3, HSD3B7, ACKR4, HMGCLL1, NXT1, TRIM11, TNFRSF19, APOBEC3F, METTL24, IRGM, GEMIN8, CIMIP2B, GBP7, ZNF414, DOK2, KRT83, TMEM244, PCID2, SAMD4A, PDGFA, PSMG2, SPIRE1, PDE10A,
MAGEC2, MAP3K12, NECTIN2, GMNN, OR6B1, PBRM1, DYNLT1, ARF6, RIMBP3C, RIMBP3, SYTL3, CAAP1, GRB2, GOLGA6L9, MINK1, CRTAC1, ZBED2, BECN1, MCUR1, SFTPA2, GPR139, GPR20, OGDHL, KCNJ10, TREML2,
GOLGA2, EML5, CCL24, TANK, EIF3I, HEATR5B, GPATCH11, EXOC8, ATAD3B, KCNK12, DEPP1, SDR42E1, MESD, COASY, GNA14, MRI1, TDG, UQCC6, PSMB9, TRIM10, NUDT4B, PCNX4, NFS1, ROMO1, GPC2,
STAG3, ZNF521, FXYD5, PTPRK, HES5, IWS1, TENM1, CLCNKB, AK5, TIMP4, PPM1L, TMEM234, TAMALIN, GPR137, HINT2, SF1, KRABD2, ASGR2, ANO10, DESI2, CXCR1, WNK4, STX3, RORB, CD247,
SH3RF1, RCOR2, MYMK, GRIK4, SARAF, CABYR, SOX12, NPIPA2, MSANTD5, TMEM8B, DUSP8, BORCS6, PPY, RPL6, TRMT61A, MPZL3, KMT2A, TBC1D4, APOC2, XYLB, OST4, ADAM15, PTBP3, TBC1D21, RARRES1,
GRAPL, KRT33B, AMPH, POLDIP2, VMA12, PSMD7, ATG16L2, SLC38A11, AKR1C1, DEFA3, TMEM164, FCAMR, GNG3, TMEM45B, NIPBL, LMO3, RGS16, IQCC, VPS13C, PAFAH1B2, CAVIN4, P4HA1, KCTD13, LRIT2, PRPS2,
UBXN4, MTRFR, DIPK1B, ZNF641, NUDT6, AFG2A, USP32, KIAA1217, SMIM7, UBA7, SLC38A2, GSDMD, PGP, GUCY1A2, RELCH, NAPSA, PICK1, TMCO1, TPT1, EXOC1, CALML6, UBXN2A, SLC35D2, HSD11B1, USP25,
RNASE12, ACP6, TACSTD2, COL23A1, SLC10A7, A1BG, EPS15, DUOX2, FRMPD1, BTN3A2, SH3TC1, SLC27A5, ABCA13, OR10T2, CCDC150, USP39, UGP2, SEPTIN11, FAM228B, IZUMO2, PDE8B, FAM3C, FKBP5, PRSS37, DALRD3,
KCNJ5, USF2, BPNT2, TESPA1, RPS28, SIGLEC9, BMPR1B, BCLAF3, LRRC73, SRFBP1, CRY1, FASTKD2, PRKAR2B, HAPLN4, TRIM7, SLC26A7, KLHDC7B, LRRC39, TMEM259, ISY1-RAB43, SLC16A5, SPRED1, CD80, LIN54, SSX3,
CEP76, MTX1, AFF4, CFAP61, E2F2, ITGA3, EDF1, TNFAIP1, IFT20, CYP8B1, SCAMP5, DDO, PYCR1, SFT2D2, TUBGCP6, SFT2D1, EBPL, RAD54L2, CARM1, SEL1L2, CHCHD5, TMEM132E, SLC16A8, PIP5KL1, DLL4,
UBE2QL1, SECTM1, SOX9, E2F1, LUC7L2, CCBE1, ST20-MTHFS, EIF5AL1, ENPP5, MBD4, BEND7, ABCD3, HEPACAM, ANOS1, LACTBL1, ANO9, STMN1, TAX1BP1, BTG2, ADGRA3, LHFPL6, ADAM19, UQCR11, GRIK1, GRK7,
OTOG, PTMS, MZT2A, HEATR5A, CLIP2, SOX17, TAS2R38, TMEM45A, AKAP6, HAS3, FRMD1, DHRS7C, FXYD3, HDAC2, POLN, HAUS3, ELMOD3, ANKLE2, HMGB1, EIF4E1B, SNCB, FOXI2, KLHL36, SYNM, HOXA3,
GTF2H1, SCAF8, CDC23, TMEM229B, OR4N4, OR4N4C, NDUFA7, DEPTOR, ITGAE, CDH2, RIC8B, OSBPL5, PDILT, ENPP1, CCER2, CCNJL, PITPNB, VWF, CAMK4, MIF4GD, TMEM86B, BAIAP2L2, STIMATE, STIMATE-MUSTN1, CREG1,
ADD1, SVOP, KIT, IL20RA, PCDH20, NSMCE1, ARL17B, STK32B, INSYN2B, IL7, DUSP9, KCNA3, ACBD4, SCN9A, CCR2, TOX4, RIBC2, SMC1B, ERCC3, ZNF443, PYM1, RGL3, SPOPL, MAGEE2, MAGI2,
F2R, CHKA, ANXA7, ALDH1A3, CFAP221, SPOUT1, SLC6A16, STAU2, ZBED3, MARCHF5, GABBR2, CSP2, ZSCAN22, CENPM, SMIM45, SNAPC4, RNF146, PMF1-BGLAP, SCGB1D4, GADD45G, GTPBP6, SFR1, ZNF25, SOHLH1, GRTP1,
FBXO44, ZNF267, SEPTIN9, ACY3, GDF6, RETREG3, FADD, SRD5A3, FHOD1, MEPCE, AK7, TRPV4, CAB39L, TEX12, RAD9A, CD63, OGDH, CDKL5, STAT3, F8, GALNS, LRGUK, FKBP1A, SLC1A1, HIP1R,
PDAP1, PTGDR2, GJD4, ATG3, CPSF4L, MAPK8IP3, TDRD15, RANGAP1, BMF, HOMER3, TBKBP1, XRCC4, TMEM167A, TMEM185A, LILRA5, DNMT3L, FCN2, PDZD2, CHRNG, OLFML1, DYNC2LI1, TPSB2, SSC4D, SCRN3, CIRSR,
IPO5, RFX6, SIDT2, CC2D1A, BRME1, OPTC, LATS2, CHMP4B, KLHL31, ZSCAN25, SMC6, UBE2V2, LRRC58, PIGW, MMP26, NRG2, PTGES2, SPRY3, WHRN, AMDHD1, BUB1B-PAK6, ANKRD18A, SLC1A4, SUN3, MRPL10,
LRRC46, PDIK1L, RASGEF1A, APLF, ZNF607, PARPBP, NUP37, TMEM184A, VSTM2L, MAN1C1, ACBD3, SLC45A4, ZNF285, PSRC1, PARD6A, ZNF560, PAGE3, RUBCN, KRTAP10-3, CNTFR, KCNC2, DCUN1D3, NHERF2, IL17RB, OR6B2,
ZFP57, PHB1, GPR15LG, PADI3, MRPL37, ACKR1, WDR24, SMARCC1, SLC29A3, SLC24A4, MORN1, NHERF1, CHMP2A, RGS22, RCC2, DCLK1, SNAPC5, SPEM2, PIPOX, ZNF655, APOO, PRR12, DPH6, RGS17, MAFG,
DFFA, MTHFD1, TEX19, TSPYL2, PLEKHN1, CASP12, MMS22L, PKD1L1, S100A4, S100A3, HBEGF, XAGE1A, PRKCB, KIAA0319L, MAN2B2, SEC22B, TESC, CHUK, MRPL33, MAP6D1, ANKS3, DNAAF8, GTPBP4, RGCC, XRN1,
TRIT1, ZFP64, QARS1, WBP4, OR4Q3, CDC42SE1, UBL5, DERL2, RUMY4, LMF1, LLGL1, PLSCR1, TRMT1L, MUSTN1, TEAD2, UACA, GCH1, NUDT8, FETUB, EFCC1, PRDX3, TMEM18, SLC22A15, CFHR3, AMH,
FAM135B, SRARP, TNPO3, MITD1, RFPL1, CBX3, PHOX2B, OR6J1, COL5A3, MAP3K7, EFCAB8, DNAJC4, GAL3ST1, TNIP1, DLX5, OR2B8, TSPAN31, SLC39A11, PADI6, AFDN, DEGS2, INTS1, ACKR2, HIGD1A, RNASEH2C,
RMP64, SIAH1, DHRS2, NIPSNAP3A, PCED1A, GGPS1, ITIH6, RNF207, CENPVL3, CMTM8, CHRNA2, PABPN1, CNMD, MAT2B, ADSL, PROSER3, HSPB6, TGFB1, VPS72, UQCC4, CYB5R4, CITED4, PIP5K1B, ERO1B, SLCO3A1,
LXN, PCSK5, LTK, PAX9, ORMDL3, GABPB2, KCNH6, FHIT, SYT15, KLHL18, GUCY2D, TRIM69, REPS2, PRR23D2, DDX39B, POU4F1, ELL2, DPEP1, TIMM13, SH3GL3, PTOV1, DSCC1, PLD4, OXR1, CCDC159
